Gene set: bpi
Organism: Homo sapiens
Source: Harmonizome dataset GeneRIF Biological Term Annotations
Set type: biological term
Association: gene-biological term associations from literature-supported statements describing functions of genes
Measurement: association by literature curation
bactericidal/permeability-increasing protein. This gene encodes a lipopolysaccharide binding protein. It is associated with human neutrophil granules and has antimicrobial activity against gram-negative organisms. [provided by RefSeq, Nov 2014] (NCBI Entrez Gene Database, 671)

Genes (16):
BPIFB6, RUNX1, TPH2, BPI, DRD3, DRD2, CEBPE, IL4, GRIK3, RUNX1T1, BPIFB2, DEFA3, CTSG, DEFA1, BDNF, NRG1
